Gene set: PMC3743959 F1
Species: Homo sapiens
Database: Enrichr library PFOCR Pathways 2023
Study: PMC3743959
Set type: genes read from a pathway figure of a published paper
Resource: https://pfocr.wikipathways.org/

Genes (15):
IRAK4, NFKB1, TLR2, TRAF6, IRAK2, CASP10, IRAK3, CD14, BTK, LPA, TLR6, TIRAP, TNF, TOLLIP, MYD88
